Kidney-L3-Descending Vasa Recta Endothelial
Homo sapiens, Enrichr library Azimuth 2023

Set type: marker genes of a cell type
Resource: https://azimuth.hubmapconsortium.org/

Genes (9):
ADAMTS6, ADGRL4, CDH13, EFNB2, PLPP1, PTPRB, RUNX1T1, SYN3, TIMP3
